microRNA set: UBE2D3
Species: Homo sapiens
Database: miEAA, NPInter mature

microRNAs (238):
hsa-miR-100-5p, hsa-miR-101-3p, hsa-miR-105-3p, hsa-miR-1178-3p, hsa-miR-1179, hsa-miR-1197, hsa-miR-1205, hsa-miR-1206, hsa-miR-1250-5p, hsa-miR-1252-5p, hsa-miR-1255a, hsa-miR-1255b-5p, hsa-miR-1256, hsa-miR-1257, hsa-miR-125a-3p, hsa-miR-125b-5p, hsa-miR-1260a, hsa-miR-1260b, hsa-miR-1264, hsa-miR-1267, hsa-miR-128-3p, hsa-miR-1283, hsa-miR-1294, hsa-miR-1298-5p, hsa-miR-1306-3p,
hsa-miR-130a-3p, hsa-miR-130b-3p, hsa-miR-132-3p, hsa-miR-1321, hsa-miR-1322, hsa-miR-135a-5p, hsa-miR-135b-3p, hsa-miR-139-3p, hsa-miR-142-3p, hsa-miR-144-3p, hsa-miR-145-3p, hsa-miR-146a-3p, hsa-miR-147b-3p, hsa-miR-148a-3p, hsa-miR-148b-3p, hsa-miR-149-3p, hsa-miR-151a-3p, hsa-miR-151b, hsa-miR-152-3p, hsa-miR-154-3p, hsa-miR-155-3p, hsa-miR-15b-5p, hsa-miR-16-1-3p, hsa-miR-1825, hsa-miR-186-3p,
hsa-miR-188-3p, hsa-miR-18a-3p, hsa-miR-18b-3p, hsa-miR-194-5p, hsa-miR-195-3p, hsa-miR-196a-3p, hsa-miR-196b-3p, hsa-miR-199a-3p, hsa-miR-199b-3p, hsa-miR-19b-1-5p, hsa-miR-200b-5p, hsa-miR-200c-3p, hsa-miR-202-3p, hsa-miR-203a-3p, hsa-miR-20a-3p, hsa-miR-212-3p, hsa-miR-212-5p, hsa-miR-216a-3p, hsa-miR-216b-5p, hsa-miR-217-5p, hsa-miR-218-1-3p, hsa-miR-219a-5p, hsa-miR-22-3p, hsa-miR-223-3p, hsa-miR-224-3p,
hsa-miR-224-5p, hsa-miR-2278, hsa-miR-23a-3p, hsa-miR-23b-3p, hsa-miR-23c, hsa-miR-27b-3p, hsa-miR-28-3p, hsa-miR-299-3p, hsa-miR-301a-3p, hsa-miR-301b-3p, hsa-miR-302a-3p, hsa-miR-302b-3p, hsa-miR-302c-3p, hsa-miR-302d-3p, hsa-miR-302e, hsa-miR-3065-3p, hsa-miR-30a-3p, hsa-miR-30b-3p, hsa-miR-30c-1-3p, hsa-miR-30d-3p, hsa-miR-30e-3p, hsa-miR-3126-3p, hsa-miR-3127-5p, hsa-miR-3129-5p, hsa-miR-3146,
hsa-miR-3150a-3p, hsa-miR-3162-5p, hsa-miR-3163, hsa-miR-3164, hsa-miR-3173-3p, hsa-miR-3175, hsa-miR-3180-3p, hsa-miR-3184-3p, hsa-miR-3190-5p, hsa-miR-32-3p, hsa-miR-3202, hsa-miR-320a-3p, hsa-miR-320b, hsa-miR-320c, hsa-miR-320d, hsa-miR-320e, hsa-miR-323b-3p, hsa-miR-329-3p, hsa-miR-330-3p, hsa-miR-331-3p, hsa-miR-335-3p, hsa-miR-338-3p, hsa-miR-339-5p, hsa-miR-33a-3p, hsa-miR-33b-3p,
hsa-miR-340-5p, hsa-miR-342-3p, hsa-miR-345-5p, hsa-miR-34a-3p, hsa-miR-34c-3p, hsa-miR-3666, hsa-miR-367-3p, hsa-miR-3681-3p, hsa-miR-371a-3p, hsa-miR-372-3p, hsa-miR-373-3p, hsa-miR-374a-3p, hsa-miR-374b-3p, hsa-miR-374c-5p, hsa-miR-375-3p, hsa-miR-376c-3p, hsa-miR-377-3p, hsa-miR-379-3p, hsa-miR-380-3p, hsa-miR-381-3p, hsa-miR-409-3p, hsa-miR-409-5p, hsa-miR-411-3p, hsa-miR-423-5p, hsa-miR-424-5p,
hsa-miR-425-3p, hsa-miR-4256, hsa-miR-4262, hsa-miR-4263, hsa-miR-4267, hsa-miR-4270, hsa-miR-4274, hsa-miR-4275, hsa-miR-4276, hsa-miR-4277, hsa-miR-4280, hsa-miR-4282, hsa-miR-429, hsa-miR-4295, hsa-miR-4300, hsa-miR-4302, hsa-miR-4307, hsa-miR-4310, hsa-miR-4319, hsa-miR-4328, hsa-miR-4330, hsa-miR-4429, hsa-miR-449a, hsa-miR-449b-3p, hsa-miR-454-3p,
hsa-miR-455-3p, hsa-miR-4782-5p, hsa-miR-485-3p, hsa-miR-486-3p, hsa-miR-489-3p, hsa-miR-493-5p, hsa-miR-494-3p, hsa-miR-495-3p, hsa-miR-497-3p, hsa-miR-501-3p, hsa-miR-503-3p, hsa-miR-506-3p, hsa-miR-512-3p, hsa-miR-520a-3p, hsa-miR-520b-3p, hsa-miR-520c-3p, hsa-miR-520d-3p, hsa-miR-520d-5p, hsa-miR-520e-3p, hsa-miR-520f-3p, hsa-miR-522-3p, hsa-miR-524-3p, hsa-miR-532-3p, hsa-miR-539-3p, hsa-miR-543,
hsa-miR-545-3p, hsa-miR-548c-3p, hsa-miR-548l, hsa-miR-549a-3p, hsa-miR-551b-3p, hsa-miR-5590-3p, hsa-miR-561-3p, hsa-miR-5688, hsa-miR-576-3p, hsa-miR-582-3p, hsa-miR-586, hsa-miR-600, hsa-miR-606, hsa-miR-616-3p, hsa-miR-627-5p, hsa-miR-656-3p, hsa-miR-657, hsa-miR-664a-3p, hsa-miR-665, hsa-miR-668-3p, hsa-miR-6835-3p, hsa-miR-7-1-3p, hsa-miR-7-2-3p, hsa-miR-7153-5p, hsa-miR-744-3p,
hsa-miR-766-3p, hsa-miR-767-3p, hsa-miR-769-3p, hsa-miR-873-5p, hsa-miR-875-3p, hsa-miR-877-3p, hsa-miR-888-3p, hsa-miR-891b, hsa-miR-9-3p, hsa-miR-9-5p, hsa-miR-935, hsa-miR-939-5p, hsa-miR-98-5p
